15538371
Homo sapiens, miEAA, miRBase Pubmed precursor

microRNAs (8):
hsa-mir-361, hsa-mir-380, hsa-mir-375, hsa-mir-425, hsa-mir-383, hsa-mir-379, hsa-mir-384, hsa-mir-378a
